Organism: Homo sapiens
Source: DGIdb

Targets (4):
- ADAM33 (ADAM metallopeptidase domain 33): PharmGKB
- ADRB1 (adrenoceptor beta 1): PharmGKB
- ARG1 (arginase 1): PharmGKB
- VDR (vitamin D receptor): PharmGKB

Compound: selective beta-2-adrenoreceptor agonists
